Metformin
Homo sapiens, miEAA, SM2miR mature

microRNAs (8):
- hsa-let-7a-5p
- hsa-let-7b-5p
- hsa-let-7c-5p
- hsa-miR-101-3p
- hsa-miR-192-5p
- hsa-miR-200b-3p
- hsa-miR-200c-3p
- hsa-miR-26a-5p
